Organism: Homo sapiens
Source: Harmonizome dataset Tabula Sapiens Gene-Cell Associations
Set type: cell type
Association: gene-cell type associations by differential expression of gene across cell types
Measurement: gene expression by RNA-seq

Genes (100):
- TTN (titin)
- PRPS2 (phosphoribosyl pyrophosphate synthetase 2)
- ENO3 (enolase 3)
- TPM1 (tropomyosin 1)
- HACD1 (3-hydroxyacyl-CoA dehydratase 1)
- SYNPO2L (synaptopodin 2 like)
- HBA2 (hemoglobin subunit alpha 2)
- FXYD2 (FXYD domain containing ion transport regulator 2)
- EEF1A2 (eukaryotic translation elongation factor 1 alpha 2)
- CSTB (cystatin B)
- TCAP (titin-cap)
- SLC25A4 (solute carrier family 25 member 4)
- PKIA (cAMP-dependent protein kinase inhibitor alpha)
- LAPTM4B (lysosomal protein transmembrane 4 beta)
- MLLT11 (MLLT11 transcription factor 7 cofactor)
- OBSCN (obscurin, cytoskeletal calmodulin and titin-interacting RhoGEF)
- HSPB7 (heat shock protein family B (small) member 7)
- CRYAB (crystallin alpha B)
- GSTM3 (glutathione S-transferase mu 3)
- EMC10 (ER membrane protein complex subunit 10)
- AKR1B1 (aldo-keto reductase family 1 member B)
- PFKP (phosphofructokinase, platelet)
- CLIC3 (CLIC family member 3)
- ABCG2 (ATP binding cassette subfamily G member 2 (JR blood group))
- ACTA1 (actin alpha 1, skeletal muscle)
- SLC3A1 (solute carrier family 3 member 1)
- GCHFR (GTP cyclohydrolase I feedback regulator)
- PPP1R12B (protein phosphatase 1 regulatory subunit 12B)
- SNTA1 (syntrophin alpha 1)
- NEB (nebulin)
- C1QB (complement C1q B chain)
- TNNC2 (troponin C2, fast skeletal type)
- HOPX (HOP homeobox)
- FDX1 (ferredoxin 1)
- AK5 (adenylate kinase 5)
- TSPAN2 (tetraspanin 2)
- SC5D (sterol-C5-desaturase)
- MDH1 (malate dehydrogenase 1)
- MB (myoglobin)
- LYPD3 (LY6/PLAUR domain containing 3)
- PDLIM5 (PDZ and LIM domain 5)
- NECAB1 (N-terminal EF-hand calcium binding protein 1)
- COX6A2 (cytochrome c oxidase subunit 6A2)
- TPM2 (tropomyosin 2)
- TESC (tescalcin)
- CCDC28B (coiled-coil domain containing 28B)
- FASN (fatty acid synthase)
- CKM (creatine kinase, M-type)
- FTL (ferritin light chain)
- MT1G (metallothionein 1G)
- SEC61A2 (SEC61 translocon subunit alpha 2)
- SLC16A1 (solute carrier family 16 member 1)
- SUCLG1 (succinate-CoA ligase GDP/ADP-forming subunit alpha)
- TRIM24 (tripartite motif containing 24)
- MYH10 (myosin heavy chain 10)
- DUSP4 (dual specificity phosphatase 4)
- MLF1 (myeloid leukemia factor 1)
- SVIL (supervillin)
- GDPD3 (glycerophosphodiester phosphodiesterase domain containing 3)
- QDPR (quinoid dihydropteridine reductase)
- USP28 (ubiquitin specific peptidase 28)
- BNIP3 (BCL2 interacting protein 3)
- IFI6 (interferon alpha inducible protein 6)
- SCD (stearoyl-CoA desaturase)
- GAMT (guanidinoacetate N-methyltransferase)
- ANXA4 (annexin A4)
- CHCHD10 (coiled-coil-helix-coiled-coil-helix domain containing 10)
- CFL2 (cofilin 2)
- FBXL22 (F-box and leucine rich repeat protein 22)
- PEPD (peptidase D)
- ATP2A2 (ATPase sarcoplasmic/endoplasmic reticulum Ca2+ transporting 2)
- ANKRD36C (ankyrin repeat domain 36C)
- PERP (p53 apoptosis effector related to PMP22)
- ARMCX2 (armadillo repeat containing X-linked 2)
- PGM1 (phosphoglucomutase 1)
- MAGEF1 (MAGE family member F1)
- FAHD1 (FAH domain containing oxaloacetate decarboxylase 1)
- SLPI (secretory leukocyte peptidase inhibitor)
- SMPX (small muscle protein X-linked)
- PDHA1 (pyruvate dehydrogenase E1 subunit alpha 1)
- TNNI2 (troponin I2, fast skeletal type)
- MSRA (methionine sulfoxide reductase A)
- MBIP (MAP3K12 binding inhibitory protein 1)
- HIGD1A (HIG1 hypoxia inducible domain family member 1A)
- CTSD (cathepsin D)
- LDHB (lactate dehydrogenase B)
- IGFBP6 (insulin like growth factor binding protein 6)
- SPON2 (spondin 2)
- CLU (clusterin)
- MSMO1 (methylsterol monooxygenase 1)
- CLCF1 (cardiotrophin like cytokine factor 1)
- CYB5A (cytochrome b5 type A)
- PHPT1 (phosphohistidine phosphatase 1)
- KIAA1191 (KIAA1191)
- SSX2IP (SSX family member 2 interacting protein)
- GRHPR (glyoxylate and hydroxypyruvate reductase)
- PCSK1N (proprotein convertase subtilisin/kexin type 1 inhibitor)
- DMGDH (dimethylglycine dehydrogenase)
- PRDX2 (peroxiredoxin 2)
- ASS1 (argininosuccinate synthase 1)

Gene set: Muscle-cd8-positive, alpha-beta t cell
cd8-positive, alpha-beta t cell from muscle associated with CL_0000625 (Tabula Sapiens)
